# RARA (retinoic acid receptor alpha)

Organism: Homo sapiens
Source: ChEA3 tissue library, ovary
Content: genes co-expressed with the factor in samples of this tissue

Co-expressed genes (300):
NOTCH1 DNAAF5 ANAPC2 ZNF710 VEGFB SBF1 VPS51 PREX1 TTYH3 SIPA1 NCOR2 FCGR2A RP5-877J2.1 XAB2 CSK SGSH VWF PCNX3 KDM4B UNKL TLE5 LRP5 GRK2 BTBD2 MAPK8IP3
PACS2 PNPLA6 RBM14-RBM4 TSC2 STAB1 HCFC1 KDM2B GMIP TCF3 LLGL1 MED16 CYBC1 PRMT2IP RPTOR MAU2 CLCN7 TLE3 RNPEPL1 WDR24 ANKRD13D WDR90 CREBBP NAA60 INTS1 WDR13
TNRC18 ZDHHC8 DNAJC5 CORO7 GAK SETD1B ARHGAP45 ZNF618 GIGYF1 TNK2 FOXO3B TMEM132A MICALL2 SETD1A CXXC1 ZMIZ1 ATP13A1 NOTCH3 CTD-2192J16.24 NPEPL1 TMEM39B ADGRA2 ABTB1 SH2D3C PTPN23
RAI1 RNH1 GLIS2 ASPNAT PTPRS NBEAL2 CD93 EFEMP2 IFT140 GMEB2 MYO9B RIN3 SPHK2 KCNJ12 EHMT1 RBM10 RP11-1212A22.1 FZR1 LMTK1 PPP2R3B ZNF75A PRPF40B ABCA2 MIB2 TBL3
CASKIN2 WFS1 NRROS AKT1 CPNE1 PKD1 HDAC5 DENND4B REXO1 TBC1D10C NISCH MAP1S INF2 PKD1P6 RP11-20I23.1 PGS1 CTDP1 SCAMP4 PALD1 PLXNB2 ZBTB45 PLXND1 NEURL4 CTC1 ENGASE
TBCD RAB11B CIAO3 HIC1 OBSCN RABEP2 LRPAP1 ARVCF NPHP4 TIMM29 MAPK9 ADCY7 RAD9A MEGF6 CORO1A KLHL26 TCIRG1 DGKZ TELO2 AKNA NDUFV1 ELL GTPBP1 MGAT3 CCDC88C
RXRA NGFR PPP1R37 TMEM259 FAM174C DCAF15 MED24 CORO1B APBA3 CHTF18 PIGQ IGHMBP2 BCL9L JMJD4 CNP BRD4 MAST3 MXD4 AHDC1 ACTR1B IRF2BPL TCEA2 D2HGDH DUS3L USP20
DOCK6 HDAC4 NELFB DCHS1 TMC5 PDLIM2 RASSF1 MLLT6 IKBKG B4GALT7 KLHL21 PRICKLE3 AMDHD2 MYO1G MN1 PKD1P1 ADAMTS7 RNF123 DMPK EXOC3 PRKD2 JMJD7-PLA2G4B JAK3 TBC1D22A ZAP70
ZSCAN25 TRABD CDC5L DGKQ CARD9 FXYD6 E4F1 SBNO2 PARP10 ZC3H4 SPSB3 SRCAP TECPR1 RNF44 FAM50B CSPG4P11 TWF2 TMEM201 TRAPPC12 AC127070.1 TNFRSF1A MON1B FBXL14 CRB2 ADAMTS10
MGRN1 H4C9 TEDC1 PTK2B KMT2D ZBTB17 PTDSS2 ATG16L2 ARFGAP1 EME2 PHRF1 B4GALNT4 MAN2C1 AP2A2 TBKBP1 ANKRD11 ELOF1 CD248 MICAL1 RHOT2 HNRNPA1L3 SIN3B CANT1 PIGL PTCHD1
GAS1 GMPPB ERF ULK1 TOM1 DNASE1 LZTR1 BRD1 UBALD1 LRP1 TYMP ACAP3 PPP1R9B FAAP100 RP11-603B24.2 ARHGEF17 ARHGEF1 LSM14B KMT2B SSPOP RAB3IL1 FKBP8 FBXO41 ZNF335 MEF2D
TYK2 SH3RF3 LRP3 ADAM8 DVL3 JAG2 CTDSP1 MOB3A PTCD1 GNAI2 EMILIN1 CIC TSSC4 GDF5 BRAT1 PLVAP SLC38A10 DAB2IP LEMD2 WDR86 HDAC10 SHANK3 TNFRSF25 HHIPL1 ZBTB12
